Regulation of Reactive Oxygen Species Biosynthetic Process (GO:1903426)
Homo sapiens, Enrichr library GO Biological Process 2026

Set type: genes annotated to a Gene Ontology biological process
Resource: http://www.geneontology.org/

Genes (28):
- ABCB7 (ATP binding cassette subfamily B member 7)
- ABCD1 (ATP binding cassette subfamily D member 1)
- ABCD2 (ATP binding cassette subfamily D member 2)
- ADGRB1 (adhesion G protein-coupled receptor B1)
- ALOX5 (arachidonate 5-lipoxygenase)
- CCN6 (cellular communication network factor 6)
- CD36 (CD36 molecule (CD36 blood group))
- CYBA (cytochrome b-245 alpha chain)
- FAS (Fas cell surface death receptor)
- GRIN1 (glutamate ionotropic receptor NMDA type subunit 1)
- HIF1A (hypoxia inducible factor 1 subunit alpha)
- HVCN1 (hydrogen voltage gated channel 1)
- INS (insulin)
- PAGE4 (PAGE family member 4)
- PARK7 (Parkinsonism associated deglycase)
- PIKFYVE (phosphoinositide kinase, FYVE-type zinc finger containing)
- PLCG2 (phospholipase C gamma 2)
- PPARA (peroxisome proliferator activated receptor alpha)
- RAB27A (RAB27A, member RAS oncogene family)
- SLC18A2 (solute carrier family 18 member A2)
- SLC25A33 (solute carrier family 25 member 33)
- SLC5A3 (solute carrier family 5 member 3)
- SNCA (synuclein alpha)
- SPHK2 (sphingosine kinase 2)
- TLR4 (toll like receptor 4)
- TLR6 (toll like receptor 6)
- TRAP1 (TNF receptor associated protein 1)
- UCP1 (uncoupling protein 1)
